Organism: Mus musculus
Source: DoRothEA, low-confidence levels D and E
Confidence scale: A (highest, curated) to E (lowest, predicted from motifs or co-expression)

Confidence E, positive mode of regulation (464):
3110001I22Rik, Aass, Abhd18, Adpgk, Afdn, Ago2, Ago3, Akap8l, Akap9, Alg10, Anapc4, Angel2, Ankhd1, Ankra2, Ankrd49, Ankzf1, Arglu1, Arid4b, Armcx4, Asxl1, Atad2b, Atg12, Atg2b, Atm, Atosa,
Atxn3, Atxn7, B3gat2, Baz2a, BC035947, BC055324, Bclaf1, Bclaf3, Bdh2, Bdp1, Bptf, Braf, Brd1, Brd10, Brd8, Brd8dc, Brwd1, Brwd3, Btaf1, Calcoco1, Caprin2, Carf, Casd1, Ccar1, Ccdc14,
Ccdc186, Ccdc39, Ccdc50, Ccdc57, Ccdc66, Ccdc82, Ccdc93, Ccnl1, Ccnl2, Ccnt2, Cd46, Cdk13, Cdk5rap1, Cenpc1, Cep120, Cep57, Cep85l, Cep95, Cfap91, Chd2, Chd9, Chic1, Clk1, Clk2, Clk4,
Cntrl, Cog1, Col4a3, Cpsf6, Cpsf7, Cramp1, Crbn, Cryzl1, Ctc1, Ctdspl2, Cul4a, Cwc25, Dcaf5, Dcaf8, Dcun1d4, Ddhd1, Ddx17, Ddx39b, Ddx46, Ddx47, Ddx5, Dele1, Dennd11, Dennd4c, Dgkh,
Dicer1, Dido1, Dip2a, Dmtf1, Dmtf1l, Dnajb14, Dnajc27, Dnhd1, Dop1a, Dph7, Dvl3, Edrf1, Efhc1, Eif4a2, Elp1, Emsy, Entpd4, Entpd4b, Epb41l5, Epm2aip1, Ero1b, Etnk1, Ewsr1, Exosc8, Exosc9,
Fam111a, Fam219b, Fam221a, Fam229a, Fam76b, Fgfr1op2, Fmr1, Fnbp4, Fubp1, Fus, Ganc, Gatad1, Gigyf1, Gk5, Gnrh1, Gpatch8, Gprasp1, Gripap1, Gsap, Gtf2h4, Haus3, Hcfc2, Hdac6, Hectd2, Hgsnat,
Hnrnpd, Hnrnpdl, Hnrnph1, Hypk, Ift20, Ift81, Ikbkb, Ikzf5, Ilkap, Ing5, Ino80d, Inpp5b, Ints6l, Irak4, Jmjd1c, Kansl1l, Kansl3, Kat8, Kdm1a, Khdc4, Khnyn, Klhdc1, Klhl20, Klhl24, Kmt2a,
Kmt2b, Krit1, L3hypdh, Leap2, Leng8, Lmbr1l, Lrch3, Lsm8, Luc7l, Luc7l2, Luc7l3, Ly6g5b, Maml1, Map3k2, Map3k7, Mapk8, Mapk8ip3, Marchf6, Maskbp3, Masp2, Mau2, Mbd4, Mbtd1, Mcm3ap, Mdc1,
Mdm4, Med23, Mettl17, Mettl3, Mfn1, Mfsd8, Mlh3, Mms19, Mon2, Mphosph8, Mre11a, Mrnip, Msi2, Msl1, Mterf2, Mtmr1, Mtx3, Myef2, Mysm1, N4bp2l1, N4bp2l2, Naa16, Napb, Nasp, Nemp1,
Nfatc2ip, Nfrkb, Nhlrc2, Nktr, Npat, Npepps, Nphp3, Nr2c1, Nr2c2, Nsd3, Nsmce4a, Nup107, Nup160, Nup43, Odf2l, Ogt, Orc2, Pabir2, Pan3, Parp6, Paxbp1, Pcf11, Pcgf3, Pcid2, Pex1,
Phc3, Phf1, Phf11a, Phf11b, Phf11c, Phf11d, Phf12, Phf8, Phip, Phtf2, Pigg, Pigl, Pik3c2a, Pkd2, Pkn2, Plcg1, Plekhh2, Pnisr, Pnn, Pofut2, Polg2, Poli, Polr3e, Pou2f1, Pphln1,
Ppp4r3a, Ppp6r3, Ppwd1, Prdm15, Prpf39, Prpf40b, Prpf4b, Ptar1, Ptbp2, Ptcd3, Rabggtb, Rabl2, Rad54l2, Ralgapa1, Rap2c, Rbbp6, Rbm17, Rbm25, Rbm26, Rbm28, Rbm33, Rbm39, Rbm5, Rbm6, Rbmx,
Rbmxl1, Rcor3, Rev1, Rfx3, Rfxap, Ric1, Rictor, Rmp64, Rnf146, Rnf19a, Rnpc3, Rpain, Rps6ka5, Rragb, Rsrc2, Rsrp1, Rufy2, Rxrb, Ryk, S100pbp, Scaf11, Sdr39u1, Sec31b, Secisbp2, Senp7,
Sepsecs, Setd5, Setdb1, Sf3b1, Sfswap, Sin3b, Slc25a27, Slc25a36, Slc35a3, Sltm, Smad4, Smad5, Smarcc2, Smc5, Smchd1, Snhg4, Snrnp70, Snrpa1, Spin4, Srrm1, Srrm2, Srsf10, Srsf11, Srsf2, Srsf4,
Srsf5, Ss18l1, Stag3, Stimate, Strada, Stx16, Stxbp5, Sugp2, Sun1, Tardbp, Tas2r120, Tas2r136, Tbp, Tbrg1, Tcerg1, Tent2, Tent4a, Tet2, Tex10, Tex56, Thoc1, Thoc2, Tia1, Tial1, Tm2d1,
Tmem138, Tmem161b, Tmem168, Tnks, Tnks2, Tnrc6a, Tpp2, Trappc2, Trim33, Trmt10b, Trp53inp1, Trpc1, Trpm7, Tstd2, Ttc14, Ttc17, Ttc32, Tube1, Tubgcp3, Tubgcp6, Tut4, U2af1, U2surp, Ubap1l, Ubn2,
Ubr5, Uhrf2, Ulk1, Unkl, Upf3a, Usp24, Usp33, Usp45, Usp48, Usp49, Uspl1, Uvssa, Vamp4, Vps13a, Vps13c, Vps36, Washc4, Wbp1, Wdfy2, Wdr11, Wdr19, Wdr27, Wdr33, Wdr73, Wsb1,
Xrcc3, Xrn1, Ythdc2, Zbtb25, Zbtb44, Zc3h11a, Zc3h7a, Zcchc8, Zdbf2, Zdhhc13, Zdhhc17, Zdhhc6, Zfc3h1, Zfp11, Zfp110, Zfp12, Zfp169, Zfp207, Zfp251, Zfp266, Zfp280c, Zfp354b, Zfp369, Zfp397, Zfp449,
Zfp451, Zfp523, Zfp558, Zfp612, Zfp655, Zfp78, Zfp791, Zfy1, Zfy2, Zkscan8, Zmym2, Zmym5, Zng1, Zranb2

Transcription factor: Crebzf (CREB/ATF bZIP transcription factor)
